Brugada syndrome 1
Danio rerio, Alliance of Genome Resources disease annotations

A Brugada syndrome that has material basis in heterozygous mutation in the SCN5A gene on chromosome 3p22.

Identifier: DOID:0110218
Synonyms: BRGDA1; right bundle branch block, St segment elevation, and sudden death syndrome
Parent terms: is a Brugada syndrome; is a autosomal dominant disease
Evidence codes: IEA electronic annotation

Associated genes (2):
- scn5lab (sodium channel, voltage gated, type V-like, alpha b): implicated via orthology, IEA based on SCN5A (Hsa), Scn5a (Mmu)
- scn12aa (sodium channel, voltage gated, type XII, alpha a): implicated via orthology, IEA based on Scn5a (Mmu)
